ryanodine-sensitive calcium-release channel activity
Gallus gallus, Gene Ontology annotations

Enables transmembrane transfer of calcium ions from an intracellular store to the cytosol on induction by increased calcium concentration and is sensitive to the plant alkaloid ryanodine.

Identifier: GO:0005219
Parent terms: is a calcium-induced calcium release activity
Aspect: molecular function
Evidence codes: IBA biological aspect of ancestor; IEA electronic annotation

Genes annotated directly (3):
- LOC101748756 (ryanodine receptor 1-like): enables, IEA; IBA
- RYR2 (ryanodine receptor 2): enables, IEA; IBA
- RYR3 (ryanodine receptor 3): enables, IEA; IBA
